# WNT16

Organism: Homo sapiens
Source: miEAA, miRTarBase mature

microRNAs (31):
- hsa-miR-1207-5p
- hsa-miR-1252-3p
- hsa-miR-181a-5p
- hsa-miR-200a-5p
- hsa-miR-200b-3p
- hsa-miR-200b-5p
- hsa-miR-200c-3p
- hsa-miR-3123
- hsa-miR-3151-5p
- hsa-miR-3646
- hsa-miR-374b-5p
- hsa-miR-4261
- hsa-miR-429
- hsa-miR-4447
- hsa-miR-4472
- hsa-miR-4477a
- hsa-miR-4659a-3p
- hsa-miR-4659b-3p
- hsa-miR-4763-3p
- hsa-miR-486-3p
- hsa-miR-491-5p
- hsa-miR-494-3p
- hsa-miR-5186
- hsa-miR-5584-5p
- hsa-miR-6516-3p
- hsa-miR-6721-5p
- hsa-miR-6742-5p
- hsa-miR-6761-5p
- hsa-miR-6796-5p
- hsa-miR-6875-3p
- hsa-miR-935
